# Autosomal Recessive Dyskeratosis Congenita

Organism: Rattus norvegicus
Source: Rat Genome Database disease ontology annotations
Evidence codes: ISO sequence orthology

Genes annotated directly (4):
- Dclre1b (DNA cross-link repair 1B): ISO from ClinVar PMID:17576681
- Nhp2 (NHP2 ribonucleoprotein): ISO from CTD
- Nop10 (NOP10 ribonucleoprotein): ISO from CTD
- Wrap53 (WD repeat containing, antisense to TP53): ISO PMID:21205863

Further genes annotated to more specific terms (10):
- Scn5a (sodium voltage-gated channel alpha subunit 5)
- Ldb3 (LIM domain binding 3)
- Pkp2 (plakophilin 2)
- Rtel1 (regulator of telomere elongation helicase 1)
- Jup (junction plakoglobin)
- Tert (telomerase reverse transcriptase)
- Dtna (dystrobrevin, alpha)
- Acd (ACD, shelterin complex subunit and telomerase recruitment factor)
- Parn (poly(A)-specific ribonuclease)
- Tp53 (tumor protein p53)

Identifier: DOID:9004373
Synonyms: recessive dyskeratosis congenita
Parent terms: is a autosomal recessive disease; is a dyskeratosis congenita
Child terms with annotated genes: autosomal recessive dyskeratosis congenita 8 (1); autosomal recessive dyskeratosis congenita 1 (2); autosomal recessive dyskeratosis congenita 2 (1); autosomal recessive dyskeratosis congenita 3 (2); autosomal recessive dyskeratosis congenita 4 (1); autosomal recessive dyskeratosis congenita 5 (2); autosomal recessive dyskeratosis congenita 6 (6); Autosomal Recessive Dyskeratosis Congenita 7 (1)
